GO Biological Process Annotations 2023
Organism: Homo sapiens
Source: Harmonizome
curated annotations of genes with biological processes

## fumarate transport
Genes: SLC13A2, SLC13A5

## wybutosine metabolic process
The chemical reactions and pathways involving wybutosine, 3H-imidazo[1,2-alpha]purine-7-butanoic acid, 4,9-dihydro- alpha-[(methoxycarbonyl)amino]- 4,6-dimethyl-9-oxo- 3-beta-D-ribofuranosyl methyl ester, a modified nucleoside found in some tRNA molecules. (Gene Ontology, GO_0031590)
Genes: LCMT2, TYW2, TYW1, TYW1B, TYW3, TYW5

## oocyte development
The process whose specific outcome is the progression of an oocyte over time, from initial commitment of the cell to its specific fate, to the fully functional differentiated cell. (Gene Ontology, GO_0048599)
Genes: MEIOC, FIGLA, YTHDC2, ZGLP1, ZP3

## polyamine catabolic process
The chemical reactions and pathways resulting in the breakdown of polyamines, any organic compound containing two or more amino groups. (Gene Ontology, GO_0006598)
Genes: PAOX, SMOX

## negative regulation of heart looping
Any process that stops, prevents or reduces the frequency, rate or extent of heart looping. (Gene Ontology, GO_1901208)
Genes: TBX2

## metanephric comma-shaped body morphogenesis
The process in which the metanephric comma-shaped body is generated and organized. The metanephric comma-shaped body is the precursor structure to the metanephric S-shaped body that contributes to the morphogenesis of a nephron in the metanephros. (Gene Ontology, GO_0072278)
Genes: PAX8

## positive regulation of arginase activity
Genes: CD200

## picolinic acid biosynthetic process
Genes: ACMSD

## regulation of myoblast proliferation
Any process that modulates the frequency, rate or extent of myoblast proliferation. (Gene Ontology, GO_2000291)
Genes: KLHL41, MEGF10, MSTN, SOX15, ZNF609

## synaptic vesicle clustering
The process that results in grouping synaptic vesicles, prior to release, at a specialized patch of the presynaptic membrane referred to as the active zone. (Gene Ontology, GO_0097091)
Genes: CDH2, NLGN1, SYNDIG1

## autophagosome-endosome fusion
Genes: RUBCNL

## metanephric proximal tubule development
The process whose specific outcome is the progression of the metanephric proximal tubule over time, from its formation to the mature structure. The metanephric proximal tubule is a metanephric nephron tubule that connects Bowman's capsule to the descending thin limb of the loop of Henle in the metanephros. It has a brush border epithelial morphology. (Gene Ontology, GO_0072237)
Genes: PKD1

## positive regulation of microtubule depolymerization
Any process that activates or increases the frequency, rate or extent of microtubule depolymerization. (Gene Ontology, GO_0031117)
Genes: KATNB1, STMN2, TRPV4

## vacuole fusion, non-autophagic
The fusion of two vacuole membranes to form a single vacuole. (Gene Ontology, GO_0042144)
Genes: VPS16

## bone trabecula morphogenesis
The process of shaping a trabecula in bone. A trabecula is a tissue element in the form of a small beam, strut or rod. (Gene Ontology, GO_0061430)
Genes: FBN2, PLXNB1, SEMA4D

## coenzyme A transport
The directed movement of coenzyme A into, out of or within a cell, or between cells, by means of some agent such as a transporter or pore. Coenzyme A, 3'-phosphoadenosine-(5')diphospho(4')pantatheine, is an acyl carrier in many acylation and acyl-transfer reactions in which the intermediate is a thiol ester. (Gene Ontology, GO_0015880)
Genes: SLC25A42

## positive regulation of cell maturation
Any process that activates or increases the frequency, rate or extent of cell maturation. (Gene Ontology, GO_1903431)
Genes: ASIC2, CLEC7A, MAP3K13, SIRT2

## fructosamine metabolic process
The chemical reactions and pathways involving fructosamine, a fructose molecule containing an amino group in place of a hydroxyl group. (Gene Ontology, GO_0030389)
Genes: ALDH1A1, FN3K

## regulation of CAMKK-AMPK signaling cascade
Genes: HTT, LRRK2, TREM2

## deoxyribonucleotide catabolic process
The chemical reactions and pathways resulting in the breakdown of a deoxyribonucleotide, a compound consisting of deoxyribonucleoside (a base linked to a deoxyribose sugar) esterified with a phosphate group at either the 3' or 5'-hydroxyl group of the sugar. (Gene Ontology, GO_0009264)
Genes: DERA, NT5C, NT5M, SAMHD1

## peptidyl-cysteine methylation
The methylation of peptidyl-cysteine to form peptidyl-S-methyl-L-cysteine. (Gene Ontology, GO_0018125)
Genes: RAB6A

## photoreceptor cell differentiation
The specialization of organization of a photoreceptor, a cell that responds to incident electromagnetic radiation, particularly visible light. An example of this process is found in Drosophila melanogaster. (Gene Ontology, GO_0046530)
Genes: AGTPBP1, ARL3, NKD1, RP1, RP1L1, STAT3

## carnosine biosynthetic process
The chemical reactions and pathways resulting in the formation of the dipeptide beta-alanyl-L-histidine (carnosine). (Gene Ontology, GO_0035499)
Genes: CARNS1

## response to bacterial lipoprotein
Any process that results in a change in state or activity of an organism (in terms of movement, secretion, enzyme production, gene expression, etc.) as a result of a bacterial lipoprotein stimulus. (Gene Ontology, GO_0032493)
Genes: SSC5D

## FAD metabolic process
The chemical reactions and pathways involving FAD, the oxidized form of flavin adenine dinucleotide. (Gene Ontology, GO_0046443)
Genes: FLAD1

## positive regulation of glycoprotein metabolic process
Any process that activates or increases the frequency, rate or extent of glycoprotein metabolic process. (Gene Ontology, GO_1903020)
Genes: CCL19, CCL21, IGF1, RAB1A, RAB1B

## cellular response to trichostatin A
Any process that results in a change in state or activity of a cell (in terms of movement, secretion, enzyme production, gene expression, etc.) as a result of a trichostatin A stimulus. (Gene Ontology, GO_0035984)
Genes: MEF2C

## pyrimidine deoxyribonucleoside monophosphate biosynthetic process
The chemical reactions and pathways resulting in the formation of pyrimidine deoxynucleoside monophosphate, a compound consisting of a pyrimidine base linked to a deoxyribose sugar esterified with phosphate on the sugar. (Gene Ontology, GO_0009177)
Genes: DUT, TYMS

## positive regulation of catalase activity
Genes: SIRT3

## tertiary alcohol metabolic process
Genes: CYP11A1, CYP11B1, CYP11B2, HSD11B2

